FOXA2 and FOXA3 transcription factor networks
Homo sapiens, Harmonizome dataset PID Pathways

Link: http://public.ndexbio.org/#/network/b6933be8-6192-11e5-8ac5-06603eb7f303
Set type: pathway
Association: protein-pathway associations from curated pathways
Measurement: association by literature curation

Genes (45):
- HNF1B (HNF1 homeobox B)
- HNF1A (HNF1 homeobox A)
- ACADVL (acyl-CoA dehydrogenase very long chain)
- F2 (coagulation factor II, thrombin)
- CEBPB (CCAAT enhancer binding protein beta)
- FOXA2 (forkhead box A2)
- CPT1A (carnitine palmitoyltransferase 1A)
- HMGCS1 (3-hydroxy-3-methylglutaryl-CoA synthase 1)
- ALDOB (aldolase, fructose-bisphosphate B)
- DLK1 (delta like non-canonical Notch ligand 1)
- PKLR (pyruvate kinase L/R)
- FOXA3 (forkhead box A3)
- TFRC (transferrin receptor)
- CEBPD (CCAAT enhancer binding protein delta)
- TAT (tyrosine aminotransferase)
- ALAS1 (5'-aminolevulinate synthase 1)
- ABCC8 (ATP binding cassette subfamily C member 8)
- BDH1 (3-hydroxybutyrate dehydrogenase 1)
- TTR (transthyretin)
- PCK1 (phosphoenolpyruvate carboxykinase 1)
- SP1 (Sp1 transcription factor)
- NKX2-1 (NK2 homeobox 1)
- AFP (alpha fetoprotein)
- NR3C1 (nuclear receptor subfamily 3 group C member 1)
- CEBPA (CCAAT enhancer binding protein alpha)
- IGFBP1 (insulin like growth factor binding protein 1)
- HADH (hydroxyacyl-CoA dehydrogenase)
- KCNJ11 (potassium inwardly rectifying channel subfamily J member 11)
- PDX1 (pancreatic and duodenal homeobox 1)
- ALB (albumin)
- UCP2 (uncoupling protein 2)
- FOXF1 (forkhead box F1)
- SLC2A2 (solute carrier family 2 member 2)
- INS (insulin)
- NF1 (neurofibromin 1)
- HNF4A (hepatocyte nuclear factor 4 alpha)
- GCK (glucokinase)
- CPT1C (carnitine palmitoyltransferase 1C)
- CREB1 (cAMP responsive element binding protein 1)
- APOA1 (apolipoprotein A1)
- CPT1B (carnitine palmitoyltransferase 1B)
- FOXA1 (forkhead box A1)
- AKT1 (AKT serine/threonine kinase 1)
- G6PC1 (glucose-6-phosphatase catalytic subunit 1)
- ACADM (acyl-CoA dehydrogenase medium chain)
